RP4-758J18.10
Homo sapiens, miEAA, NPInter mature

microRNAs (5):
hsa-miR-185-3p, hsa-miR-3184-3p, hsa-miR-423-5p, hsa-miR-4306, hsa-miR-4644
